Organism: Homo sapiens
Source: Harmonizome dataset GeneSigDB Published Gene Signatures
Set type: PubMedID
Association: gene-PubMedID associations by PubMedID of publication reporting gene signature
Measurement: association by data aggregation

Genes (43):
AIM2 ANXA2 BMPR2 CD226 CDKN1A CHRNB3 COPA CTNNBIP1 EGFL6 ELOA2 ELOVL4 ELP1 FAS FDXR FLG GLRA3 GLRB GPR37 GPR85 HLA-DRB3 HLA-E HSPA1A INE1 LY96 MED7
METAP2 MSL3 NR0B1 PCDH9 PKP2 REL RNASE4 SCN11A SERPINH1 SFTPC SLC30A1 SLC4A10 SMARCA2 STK3 TFAP4 THBS1 TRIM10 ZBTB1

Gene set: 15231663-Table2
Study: PMID:15231663
Link: http://genesigdb.org/genesigdb/signaturedetail.jsp?signatureId=15231663-Table2
